Organism: Homo sapiens
Source: GenCC gene-disease validity submissions

Genes (1):
- CDH3 (cadherin 3): strong (autosomal recessive, Labcorp Genetics (formerly Invitae)) PMID:10508653 PMID:12445216; supportive (autosomal recessive, Orphanet) PMID:11544476 PMID:12445216; limited (autosomal recessive, G2P) PMID:27386845 PMID:33837674

Disease: congenital hypotrichosis with juvenile macular dystrophy
Identifier: MONDO:0011107
